perinuclear endoplasmic reticulum membrane
Canis lupus familiaris, Gene Ontology annotations

The membrane of the perinuclear endoplasmic reticulum, which is the portion of endoplasmic reticulum, the intracellular network of tubules and cisternae, that occurs near the nucleus.

Identifier: GO:1990578
Synonyms: perinuclear ER membrane
Parent terms: is a organelle membrane; part of endoplasmic reticulum membrane; part of perinuclear endoplasmic reticulum
Aspect: cellular component
Evidence codes: IEA electronic annotation

Genes annotated directly (3):
- MOGAT2 (monoacylglycerol O-acyltransferase 2): located in, IEA
- DGAT2 (diacylglycerol O-acyltransferase 2): located in, IEA
- MOGAT3 (monoacylglycerol O-acyltransferase 3): located in, IEA
